Organism: Homo sapiens
Source: Harmonizome dataset DisGeNET Gene-Disease Associations
Set type: disease
Association: gene-disease associations curated from genetic association studies
Measurement: genetic association by data aggregation from genome-wide association and other genetic association studies

Genes (18):
ABCB1 ATM CBL CD34 CSF3R DCK FLT3 IL1RAP IL2 MLLT11 NFKB1 NPM1 NR0B2 PLCB1 PTPN6 RPS14 RUNX1 TBC1D9

Gene list: High Risk Myelodysplastic Syndrome
Link: https://www.disgenet.org/browser/0/1/0/C4528176
